spermatogenic failure 39
Mus musculus, Rat Genome Database disease ontology annotations

A spermatogenic failure characterized by multiple morphologic anomalies of the sperm flagellum, lack of the outer dynein arms in the flagella, and asthenozoospermia that has material basis in homozygous or compound heterozygous mutation in the DNAH17 gene on chromosome 17q25.3.

Identifier: DOID:0111926
Synonyms: DNAH17-RELATED CONDITION; SPGF39
Parent terms: is a autosomal recessive disease; is a spermatogenic failure
Evidence codes: IAGP association of genotype and phenotype; ISO sequence orthology

Genes annotated directly (1):
- Dnah17 (dynein, axonemal, heavy chain 17): IAGP from MouseDO; ISO from OMIM; ISO from ClinVar PMID:24033266
